Organism: Homo sapiens
Source: DisGeNET, all sources
Class: Neoplastic Process

Score 0.1 to 0.3 (95):
- ACTB (actin beta)
- AKT1 (AKT serine/threonine kinase 1)
- APEX1 (apurinic/apyrimidinic endodeoxyribonuclease 1)
- CCND1 (cyclin D1)
- BCL2 (BCL2 apoptosis regulator)
- BGLAP (bone gamma-carboxyglutamate protein)
- BMP2 (bone morphogenetic protein 2)
- CASP3 (caspase 3)
- RUNX2 (RUNX family transcription factor 2)
- CCK (cholecystokinin)
- CD44 (CD44 molecule (IN blood group))
- CDK4 (cyclin dependent kinase 4)
- CDKN1A (cyclin dependent kinase inhibitor 1A)
- CDKN2A (cyclin dependent kinase inhibitor 2A)
- CRK (CRK proto-oncogene, adaptor protein)
- MAPK14 (mitogen-activated protein kinase 14)
- CCN2 (cellular communication network factor 2)
- CTNNB1 (catenin beta 1)
- EGF (epidermal growth factor)
- EGFR (epidermal growth factor receptor)
- EPHB2 (EPH receptor B2)
- ERBB2 (erb-b2 receptor tyrosine kinase 2)
- ERCC1 (ERCC excision repair 1, endonuclease non-catalytic subunit)
- ERCC2 (ERCC excision repair 2, TFIIH core complex helicase subunit)
- ESR1 (estrogen receptor 1)
- EZH2 (enhancer of zeste 2 polycomb repressive complex 2 subunit)
- FGFR1 (fibroblast growth factor receptor 1)
- FOXM1 (forkhead box M1)
- FN1 (fibronectin 1)
- FOS (Fos proto-oncogene, AP-1 transcription factor subunit)
- MTOR (mechanistic target of rapamycin kinase)
- GLI2 (GLI family zinc finger 2)
- GSK3B (glycogen synthase kinase 3 beta)
- HIF1A (hypoxia inducible factor 1 subunit alpha)
- HMGB1 (high mobility group box 1)
- IGF1 (insulin like growth factor 1)
- IGF1R (insulin like growth factor 1 receptor)
- IL1B (interleukin 1 beta)
- IL6 (interleukin 6)
- CXCL8 (C-X-C motif chemokine ligand 8)
- STMN1 (stathmin 1)
- MDM2 (MDM2 proto-oncogene)
- MMP2 (matrix metallopeptidase 2)
- MMP9 (matrix metallopeptidase 9)
- MT-CO2 (mitochondrially encoded cytochrome c oxidase II)
- MYC (MYC proto-oncogene, bHLH transcription factor)
- PCNA (proliferating cell nuclear antigen)
- ABCB1 (ATP binding cassette subfamily B member 1)
- PIK3CA (phosphatidylinositol-4,5-bisphosphate 3-kinase catalytic subunit alpha)
- PIK3CB (phosphatidylinositol-4,5-bisphosphate 3-kinase catalytic subunit beta)
- PIK3CD (phosphatidylinositol-4,5-bisphosphate 3-kinase catalytic subunit delta)
- PIK3CG (phosphatidylinositol-4,5-bisphosphate 3-kinase catalytic subunit gamma)
- MAPK1 (mitogen-activated protein kinase 1)
- MAPK3 (mitogen-activated protein kinase 3)
- PTEN (phosphatase and tensin homolog)
- PTH (parathyroid hormone)
- PTGS2 (prostaglandin-endoperoxide synthase 2)
- PTK2 (protein tyrosine kinase 2)
- RB1 (RB transcriptional corepressor 1)
- ROCK1 (Rho associated coiled-coil containing protein kinase 1)
- S100A4 (S100 calcium binding protein A4)
- SOX2 (SRY-box transcription factor 2)
- SPP1 (secreted phosphoprotein 1)
- STAT3 (signal transducer and activator of transcription 3)
- TBX5 (T-box transcription factor 5)
- ZEB1 (zinc finger E-box binding homeobox 1)
- TGFB1 (transforming growth factor beta 1)
- TNF (tumor necrosis factor)
- TP53 (tumor protein p53)
- VEGFA (vascular endothelial growth factor A)
- EZR (ezrin)
- CXCR4 (C-X-C motif chemokine receptor 4)
- AIMP2 (aminoacyl tRNA synthetase complex interacting multifunctional protein 2)
- TNFSF10 (TNF superfamily member 10)
- PROM1 (prominin 1)
- RECQL4 (RecQ like helicase 4)
- GRAP2 (GRB2 related adaptor protein 2)
- YAP1 (Yes1 associated transcriptional regulator)
- AHSA1 (activator of HSP90 ATPase activity 1)
- TBC1D9 (TBC1 domain family member 9)
- FBXW11 (F-box and WD repeat domain containing 11)
- SIRT1 (sirtuin 1)
- RNF19A (ring finger protein 19A, RBR E3 ubiquitin protein ligase)
- POLDIP2 (DNA polymerase delta interacting protein 2)
- CD274 (CD274 molecule)
- TUG1 (taurine up-regulated 1)
- MALAT1 (metastasis associated lung adenocarcinoma transcript 1)
- MIR143 (microRNA 143)
- MIR145 (microRNA 145)
- MIR21 (microRNA 21)
- MIR214 (microRNA 214)
- MIR27A (microRNA 27a)
- MIR34A (microRNA 34a)
- MIR133B (microRNA 133b)
- MTCO2P12 (MT-CO2 pseudogene 12)

Score below 0.1, mostly text-mined (2152):
E2F1, FGF2, GSTP1, PLK1, PTH1R, SOX9, TNFSF11, MTDH, MIR126, MIR144, MIR19A, BMI1, GDF2, GH1, HSPA4, CCN1, MET, TNFRSF11B, MAPK8, SOX4, TGFA, PHLDA2, XIST, SATB2, HPGDS,
SETD2, WWOX, MEG3, MIR183, MIR20A, MIR22, MIR17HG, MIR335, PARP1, FAS, DHFR, ERCC5, NR3C1, HSP90AA1, MCL1, MMP13, POU5F1, MAPK7, PTHLH, RAC1, CXCL12, SLC2A1, VDR, WNT5A, COPS3,
BECN1, AURKB, WIF1, SEMA6A, FSD1, FSD1L, NEAT1, MIR140, MIR142, MIR150, MIR17, MIR203A, MIR221, MIR451A, MIR542, H3P10, ALB, ANXA5, CASP9, CASR, CTLA4, TIMM8A, FASN, FOXO1, GLI1,
GSTT1, HSPA5, IFI27, IGF2, KCNH1, SMAD2, NOTCH1, PSMD9, RAF1, ROS1, SPARC, THBS1, TWIST1, VIM, CUL4B, TNKS, ZNRD2, DCTN6, TMED7, GDE1, ZNF395, SLC12A9, HMGN5, TICAM2, MIR132,
MIR155, MIR199A1, MIR199A2, MIR206, MIR210, MIR217, MIR223, MIR30A, MIR503, POU5F1P3, POU5F1P4, UCA1, TMED7-TICAM2, COMMD3-BMI1, LOC110013312, H3P23, ATRX, BMP7, CDC20, CDK6, CLU, CXADR, EPAS1, ERBB4, EWSR1,
FOXO3, GRM4, GSTM1, HAS2, ICAM1, IGFBP5, JAK2, KDR, CD99, MMP3, P2RX7, SERPINF1, PMP22, PPARG, PVT1, SDC2, SKP2, TIMP2, TRPV1, RECK, TNFRSF11A, HDAC9, PLAAT3, CDK19, SMUG1,
SNHG1, LEF1, ACKR3, WNK1, CD276, BCAR4, MIR100, MIR106A, MIR130B, MIR134, MIR148A, MIR182, MIR195, MIR205, MIR212, MIR29A, MIR29B1, MIR93, MIR135B, MIR340, MIR382, MIR491, MIR664A, SNHG16, MICA,
FOXC2-AS1, AKT2, ALDH1A1, XIAP, ARR3, ATF4, ATM, BAX, BGN, CASP8, CCNB1, CCNE1, CD47, CDK11B, CDKN1B, CHEK1, DNMT1, DUSP1, E2F2, ECT2, EIF4E, ESR2, FGFR2, HDAC2, HMGA1,
HSF1, HTC2, IGFBP3, IL1A, IL10, IL11RA, IRS1, ITGB1, KISS1, KIT, KIF22, LDHA, LIF, LOX, SMAD4, MDM4, MMP1, ABCC1, MSN, MTAP, MTX1, YBX1, OPRM1, PAEP, PRKAR1A,
MAP2K7, RELA, RNASE3, SATB1, CCL2, SIX1, SNAI1, SPG7, SRC, SYT1, TAFAZZIN, TGFB2, HSP90B1, VCP, VWF, TP63, RIPK1, SQSTM1, KLF4, ROCK2, ZEB2, NR1I3, ABCB6, TRIM13, NDRG1,
PDPN, LILRB1, CHEK2, PDCD4, NOB1, OBP2A, SIRT6, DANCR, KMT2C, GAS5, GORASP1, FER1L4, COL18A1, HAVCR2, SNHG12, SLCO6A1, PTRH1, SOX2-OT, GSTK1, MIR127, MIR139, MIR141, MIR152, MIR15A, MIR184,
MIR186, MIR204, MIR29B2, MIR29C, MIR31, ZFAS1, MIR328, MIR376C, MIR422A, MIR497, MIR486-1, CXADRP1, MIR33B, MIR590, MIR765, CDKN2B-AS1, HOTAIR, ADM, JAG1, ALK, ANPEP, ANXA2, APC, APRT, AR,
BRCA2, CA9, CAV1, CDK1, CDH2, CDH11, CDK2, CNR2, COL1A1, CREB1, CRP, CTBP1, CYC1, DDB1, EDN1, EGR1, EPHA2, ERBB3, ERG, FBN1, FGFR3, FHIT, FLT1, GHR, GRM5,
GTF2H1, HDAC1, FOXA1, HOXA9, AGFG1, HES1, HSPB1, HSPB2, TNC, IDH1, IFNA1, IFNA13, IFNG, IL2, IL6R, IL11, ITGA2, JUN, KRAS, LGALS1, LIMK1, LPA, LRP5, MAD2L1, SMAD1,
SMAD7, MEF2D, MAP3K5, MFAP1, MKI67, MMP7, MMP16, MNAT1, MXI1, NME1, NOTCH3, ROR2, OXA1L, SERPINE1, PDGFRB, PECAM1, PFKFB3, CDK14, PIM1, PKM, PTPA, PRKCA, PRKCB, MAP2K1, RAC2,
RAD51, TRIM27, RPE65, SFRP2, SLC19A1, SP1, AURKA, TERT, TGFBR1, TIMP3, TP73, TRAF6, NR1H2, UVRAG, WEE1, XRCC3, HMGA2, FZD1, ABCC3, TNFRSF10B, NR1I2, HSPB3, XPR1, RECQL5, ABCG2,
ATG5, GDF15, DCAF1, HDAC4, TRIM14, BCL2L11, AGPAT2, KHDRBS1, PLK2, CKAP4, IL24, RASSF1, KLRK1, DKK1, PRAME, NUP62, LATS2, FOXP1, SGSM3, SENP1, SOST, ING4, DCTN4, FBXW7, POLE4,
PAK5, GFOD3P, RAB22A, POLD4, EBF2, GGCT, PDCD1LG2, ARHGAP24, RPAIN, AFAP1-AS1, IL33, PRRT2, SP7, MED19, ZEB1-AS1, MACC1, KMT5A, MIR106B, MIR107, MIR122, MIR130A, MIR136, MIR137, MIR18A, MIR181A2,
MIR191, MIR192, MIR193A, MIR199B, MIR200B, MIR200C, MIR211, MIR224, MIR23A, MIR23B, MIR25, MIR26B, MIR301A, MIR320A, MIR34C, MIR330, MIR370, MIR361, MIR375, MIR377, MIR381, MIR449A, MIR409, MIR410, MIR202,
MIR493, MIR506, MIR421, OIP5-AS1, MIR708, MIR1908, KLRC4-KLRK1, H3P5, AADAC, AGTR1, AHR, ALOX5, ALPP, AMBN, BIRC2, BIRC3, FASLG, RHOA, STS, ASS1, ATF3, ATIC, BDNF, BMP4, BMP6,
BMPR2, BSG, KLF5, BTF3P11, PTTG1IP, CALCA, CALR, CASP1, CAT, CBFB, CCNA2, CCNC, CCNG1, CD86, CD36, CD63, CD151, CDH1, CDH4, CDK5, CDK8, CDK9, CEBPA, CEBPB, CHI3L1,
CISH, COL11A2, KLF6, ATF2, CRYAB, CSF2, CSF3, VCAN, CTSB, CTSL, CYP19A1, DAXX, DCN, DDOST, DDX5, DPEP1, ATN1, E2F3, EDA, LPAR1, ENG, EP300, ERCC3, ERCC4, ESRRA,
F3, EFEMP1, FGF1, FGF5, FOXF1, FOXC2, FOSB, FPGS, FPR2, FRA16D, FRZB, NR5A2, FTL, GABPA, GDNF, GFRA1, GJA1, GLS, GPI, CXCR3, ARHGAP35, GRM1, MSH6, GZMB, H2AX,
HK2, HLA-A, HLA-DOA, HMGCR, HOXB7, HOXC10, HRAS, HSD11B2, IRF8, IGF2R, IL2RA, CXCR1, CXCR2, IL12A, TNFRSF9, IL18, ILK, ING2, ITGA6, ITGAV, JUNB, JUND, LGALS3, LIMK2, LSAMP,
LUM, MDK, MECP2, MGMT, MICB, MID1, MIF, MAP3K10, MMP11, MMP14, MSH3, MST1, MT2A, MT-ATP6, MTHFR, MUC4, NFE2L2, NME2, NPY, NOTCH2, CCN3, NOVA1, ODC1, OXTR, P2RX5,
PRDX1, PRKN, PAX3, PAX6, PDGFB, PDK1, PENK, PLA2G4A, PLAU, PLD1, PML, POU2F1, PRKCG, EIF2AK2, PSMC2, PTN, RDX, RECQL, RET, RFC1, ROBO1, RPS6KA3, S100A9, TSPAN31, CCL5,
CX3CL1, MAP2K4, SFRP1, SRSF3, FBXW4, SHOX, SLC1A3, SNAI2, FSCN1, SOD1, SOX3, SOX5, SPINK1, STAT1, STK11, ADAM17, TBL1X, TCF7, TCF21, PPP1R11, TGFBI, TGM2, TIMP1, TLR3, TLR4,
TNFAIP1, TNFRSF1A, TRPS1, UBE2I, UCN, USP1, KDM6A, VEGFC, NSD2, WNT1, WNT7B, XBP1, YY1, FZD5, MLRL, TAM, AXIN2, BAP1, SNHG3, CUL4A, HAT1, TNFRSF25, ADAM9, TNFRSF10A, NRP1,
CFLAR, CCN4, SPHK1, MBD2, SOCS3, CLDN8, MTA1, LATS1, PDCD5, PTTG1, PDLIM7, SLIT2, NHERF1, MAPK8IP1, ADAMTS3, ADAMTS2, RAB3D, CLOCK, TRAF4, MELK, TRIM66, HDAC6, RANBP9, SPRY2, KLF2,
TUBA1B, NDC80, TACC3, CIB1, ATG7, ARPC1A, PDLIM5, POSTN, IGF2BP1, USP39, PPARGC1A, FERMT2, RIPK3, NUDT21, KLF8, ATF6, NT5C2, CNOT1, KDM4C, MCF2L, SASH1, ANGPTL2, SLC7A11, DCAF13, WWTR1,
NOC2L, GNL3, RNU1-1, HBP1, LAMP3, DKK3, BRD7, TRAT1, GAL, PLEKHO1, ZBTB7A, SIRT7, FXYD6, NANS, SOX18, TET2, FKBP14, IMP3, URGCP, DIABLO, MIB1, MMS19, BHLHE41, SNRNP25, TBL1XR1,
HAND2-AS1, TET1, DCAF11, SRCIN1, MAP1LC3B, ZNRF3, ING5, FOXD2-AS1, SNHG7, NKD1, NKD2, FOXP2, TP53INP1, CYTOR, FOXP4, TWIST2, LINC00161, SPC24, SATB2-AS1, IRX2, SKA1, HOXA11-AS, CASC2, EWSAT1, LYPD5,
TUSC7, DLX6-AS1, TRIM59, LINC01116, SNHG5, DICER1-AS1, FENDRR, LINC00511, HAGLR, MIRLET7G, MIR10B, MIR125A, MIR146A, MIR149, MIR15B, MIR16-1, MIR181C, MIR185, MIR187, MIR19B1, MIR208A, MIR215, MIR216A, MIR222, MIR299,
MIR302A, MIR30C1, MIR30C2, MIR33A, MIR95, MIR98, BLID, MIAT, MIR338, MIR342, MIR374A, MIR376A1, MIR378A, MIR384, MIR424, MIR448, MIR363, MIR485, MIR488, MIR490, MIR146B, MIR494, MIR495, MIR193B, MIR181D,
MIR522, MIR499A, MIR504, HAS2-AS1, SNHG6, MNX1-AS1, PRB2, SNHG20, MIR539, MIR552, MIR564, MIR598, MIR618, MIR638, MIR645, MIR646, MIR92B, MIR663A, POTEF, HULC, LOC730101, MIR671, MIR300, MIR885, MIR543,
MIR874, MIR1247, MIR1301, MIR466, LINC01672, MIR210HG, SPRY4-IT1, NNT-AS1, PCAT1, LSINCT5, CDR1-AS, AAVS1, ABCA1, ACLY, ACTG2, ACTN4, ACTL6A, ACYP2, ADORA3, ADRB2, GRK2, AGER, AGT, APLNR, ALCAM,
ALDH1B1, ALDOA, ALOX5AP, ALPI, ALPL, AMPH, ANCR, ANGPT2, ANXA1, ANXA3, ANXA6, APAF1, AIRE, BIRC5, APOD, KLK3, AQP1, AQP3, AREG, ARG2, RHOB, ARL2, ATHS, ATR, AXL,
B2M, BAG1, BARD1, BCHE, BCL2A1, BCL2L2, BCL6, BCL9, BCR, CXCR5, BMP1, BMP3, BNIP3, BPHL, BRCA1, BRAF, KLF9, BTF3, BTK, BUB1, TSPO, CA8, DDR1, CALCR, CALML3,
CAMK2A, CANX, CASP6, CAV2, RUNX1, CBFA2T3, CBR3, CCND3, CD247, CD6, CD14, MS4A1, CD28, CD38, CD40, CD81, CDC5L, CDC6, CDC25A, CDC27, CDC34, CDC42, CDH3, CDH5, CDH6,
CDH15, CDH18, CDKN1C, CDKN2B, CDKN2C, CDKN3, CETN1, CFL1, FOXN3, CHRM3, TPP1, CMA1, CCR5, CNN1, COL1A2, COL3A1, COL4A3, COL9A1, COL9A2, COL9A3, COMP, SLC31A1, MAP3K8, CRABP2, CREBBP,
CRH, CRIP1, CRY1, CRY2, CSE1L, CSF1R, CSN3, CSNK1G2, CSPG4, CTAA1, CTAG1B, CTBP2, CTNND1, CTSK, CYBB, CYLD, CYP2B6, CYP3A4, CYP27B1, DAB2, DAPK1, DCC, AKR1C1, GADD45A, DDX3X,
DHX9, DDX10, DES, GSDME, DKC1, DLG3, DMD, DNASE1L3, DNMT3A, DNMT3B, DPP4, DPT, DPYD, DRD2, DSG3, DSPP, DTX1, DTYMK, DUT, S1PR3, EDNRA, EDNRB, EEF1B2P2, EEF1D, EFNA1,
EGR2, EIF2S1, ELAVL2, ELF2, ELK1, CTTN, ENDOG, SLC29A1, EPHA3, EPHA7, EPHB1, EPS15, ESD, ETS1, ETS2, ETV5, EYA2, F2R, F8, FAT1, FBP1, FCN2, FEN1, FGD1, FGF13,
FGR, FHL2, VEGFD, FOXC1, FOXD1, FOXL1, FLI1, FLOT2, FLT3LG, FOLH1, FOLR1, FOLR2, FOSL2, FUS, FUT3, XRCC6, GAK, GAPDH, GAS1, GATA1, GATA3, GCG, GCHFR, GDF10, GFAP,
GFER, GHRH, GLI3, GLUL, GNAS, FFAR1, GRIN2B, GSN, GSTM3, HAL, HAS3, HDGF, HELLS, CFHR1, HGF, HIC1, HLA-DQA1, HLA-DQB1, HLA-DRB1, HLA-DRB4, HMGN1, HMGN2, HMOX1, HNF4A, HNRNPD,
HOXA5, HOXA13, HOXB1, HOXB2, HOXB8, HOXC8, HSD11B1, HTR2A, IAPP, IDH2, IFI16, IGFBP1, IGFBP7, IGHG3, RBPJ, IL1R1, IL12B, IL15, IL16, IL17A, IMPDH2, ING1, CXCL10, IRF1, IRF2,
ISG20, ITGA3, ITGA5, ITGAM, ITGB2, JAK1, CD82, KCNA2, KCNMA1, KCNQ1, KIF5B, KIF11, KRT19, L1CAM, FADS1, LMNA, LNPEP, LPL, LRP1, LRP2, LRP6, LSS, LTA, LTBP2, TACSTD2,
CAPRIN1, MARCKS, MXD1, SMAD3, MAGEA4, MAGEA10, MCAM, MCM2, CD46, SMCP, RAB8A, MEN1, MELTF, MAP3K9, KMT2A, MME, MMP8, MNDA, MPO, MPP1, MPST, MSH2, MSI1, MSMB, MSX2,
NUDT1, MT-ND1, TRIM37, MMUT, MYCN, MYD88, MYL2, MYO10, CEACAM6, NUCLEOLIN, NELL1, NEU1, NFIB, NFIC, NFKB1, NGFR, NKX2-2, NOS1, NOS2, NPPB, NRAS, NTRK1, OLR1, OPRK1, ORC2,
P2RX3, P2RY2, P4HB, PAFAH1B1, PAWR, PAX1, PAX4, PAX7, PCK2, PCYT1A, PDE4A, PDGFA, PDGFRA, PDK4, PF4, PFKFB2, PFN2, PGAM1, PGC, PGF, SLC25A3, PHEX, SERPINB6, SERPINE2, PIGF,
PIGR, PKD1, PLAUR, PLCL1, PLCG1, PLCG2, PLG, PLXNA1, PMCH, POLA1, POLD1, POLR2C, POMC, PON1, POU1F1, MED1, PPP2R2A, PPP2R2B, PRKAA1, PRKAA2, PRKAB1, PRKDC, PRKG2, MAP2K3, DNAJC3,
PRL, PRLR, PRNP, PSMA6, PSMD10, PSMD12, PTCH1, PTGER1, PTPN6, PTPN7, PTPRZ1, PVR, PXN, RAB13, RAB27B, RAD21, RAP1A, RAP2B, RARA, RASA1, RBP2, OPN1LW, REG1A, REN, RENBP,
REST, REV3L, RFC2, RHAG, RLN2, RNH1, RNU1-4, RPA3, RPL7A, RPL10, RPL34, RPS3, RPS6KB1, RPS9, RPS15A, S100A1, S100A2, S100A6, S100A8, S100A11, S100A12, S100B, SAA4, SAI1, MAPK12,
SCN8A, CCL3, CCL18, CCL24, CXCL6, CXCL5, SDC1, SDC4, SDHA, SDHC, SRSF1, SH3GL1, SIX3, SLC1A1, SLC2A4, SLC3A2, SLC16A1, SLC18A2, SLC20A1, SLC20A2, SLC22A2, SLPI, SMO, SMPD2, SNCA,
SOAT1, SPOCK1, SREBF1, TRIM21, SSR1, SSX2, STAR, STAT5A, SULT1E1, STIM1, SULT1A3, VAMP2, SYK, TAC1, TACR1, TAGLN, MAP3K7, TAL1, TAT, CNTN2, TBX2, TCF4, HNF1A, TCF3, TCF12,
PRDX2, TEAD1, TERF1, TERF2, NR2F1, TFRC, TGFB1I1, TGFBR3, TH, THBS3, THOP1, TIAM1, TMSB4X, TNNC1, TOP3A, TP53BP1, TPM1, TPR, TPT1, CRISP2, NR2C2, TRAF3, HSP90B2P, TSHR, TTN,
TTR, TYMS, SMARCAD1, UBC, UBE2V1, SUMO1, UCHL1, UQCRC1, VASP, VCAM1, VDAC1, VIP, BEST1, VRK1, VSNL1, WNT2, WNT6, WNT10B, WNT2B, WRN, WT1, XPA, XRCC1, XRCC5, YWHAE,
YWHAG, YWHAZ, ZFX, ZIC2, PRDM2, DAP3, USP7, SLBP, DEK, TFEB, MAFK, TUSC3, CSRP3, FOSL1, AD5, KMT2D, ALX1, GPR68, COIL, NCOA3, USP9X, NAA10, ARID1A, H4C9, AXIN1,
FZD7, FZD8, FZD9, H2BC21, H4C1, H4C4, H4C6, H4C12, H4C11, H4C3, H4C8, H4C2, H4C5, H4C13, H4C14, SPARCL1, SPOP, ULK1, NR0B2, RASAL1, CUL1, IRS4, GPR65, PPM1D, PIK3R3,
PARG, DGKZ, CBX4, KHSRP, RUVBL1, SOCS1, EIF3A, EIF3B, EIF3C, EIF3H, VAMP8, PEA15, TRADD, CRADD, TNFSF9, TNFRSF6B, FADD, TNFRSF18, DLK1, IL18R1, INPP4B, CES2, NRP2, KAT2B, CDK5R1,
PER3, PER2, IER3, VNN2, BUD31, CPNE1, KYNU, F2RL3, SYT7, CLDN12, CLDN10, CLDN2, DIRAS3, TBX18, SLC16A4, SLC16A3, SMC3, CCNB2, ATG12, NEURL1, DYRK1B, LPAR2, ZW10, BUB3, HACD1,
RAB11B, MSC, SOCS6, ASIC3, CD163, TCEAL1, LHX2, PPIG, ADIPOQ, TSIX, CHST2, NCR2, NCR1, MED27, QKI, EIF2AK3, ADAMTS4, ADAMTS1, EEF1E1, TP53I3, CXCL14, ABCG1, ISG15, ESPL1, DOCK4,
EIF4A3, PIEZO1, RB1CC1, GAB2, TOX4, DDX46, MFN2, MVP, AKT3, SRA1, HDAC5, ABCC5, DNM1L, NR1H3, HUWE1, PTPRU, PQBP1, ACTR2, TSPAN1, HIPK3, G3BP1, EBI3, ZNF197, TNK2, NBR2,
LRRC17, ABCC4, RAMP2, APC2, DLEU1, NMUR1, IKZF1, AKR1A1, TFG, SEMA3A, MYL9, PIAS3, CPQ, SPON1, GPNMB, CAP1, CREB3, CARM1, NCOA2, SEMA4D, KAT5, IPO8, UBD, DCTN2, CXCL13,
SLC34A2, SIVA1, SORBS1, TXNRD2, SLCO1B1, MYL12A, TXNIP, NPRL2, CXCR6, CTCF, TNFSF13B, PTGES3, PLK4, STAG2, NES, KDM5B, ZMYND11, WASF3, FRS2, CCL27, HPSE, HCP5, NMU, RAB10, MALT1,
JTB, BLCAP, EHD1, BTG3, ERP29, IFI44L, KCNQ1OT1, COPS5, GLIPR1, RAB31, WWP1, CNMD, TOPBP1, EMILIN1, CORO1A, FSTL1, STRAP, LZTS1, PTENP1, POLG2, CBX3, MGLL, SYNPO, RRAS2, PHLDA1,
VASH1, ATG14, ZHX2, MMRN1, KDM2A, KDM4B, PDZD2, PPRC1, MCF2L2, COLGALT2, KDM6B, ATG4B, RHOBTB2, RRP12, ARC, TRIM2, USP22, WDR7, PUM2, CRTC1, SRGAP2, COTL1, SF3B1, HEY1, ICMT,
BRD4, SUZ12, NNT, LPAR3, CCNDBP1, CLEC5A, CORO1C, PRND, LDOC1, TRIM29, SGK3, CADM1, IL17RA, TNFAIP8, BACE2, TXN2, ARMC8, BRMS1, POT1, CLIC4, NGDN, ATRNL1, PRPF31, SPAG8, TINF2,
NUPR1, AATF, GREM1, CKAP2, PELP1, SND1, NSG1, TSPAN13, MTBP, SND1-IT1, BBC3, PDLIM3, PGAP2, BHLHE22, RABGEF1, KCNMB4, STK39, MCAT, MAT2B, DLL1, GIT1, BZW2, MCTS1, UBE2T, TBK1,
UHRF1, RMC1, EFEMP2, KCNIP3, IL22, FOXP3, MED31, NDUFA13, ANGPTL4, SDF4, LINC00328, NT5C3A, PLAC8, TNFRSF12A, ATRAID, LIMA1, TRIAP1, TDP2, RAB23, RTEL1, CDK12, RSF1, MAP3K20, IL17D, FGFRL1,
TLR9, TREM2, TERF2IP, ANKIB1, KRT20, P4HTM, FBLIM1, MBTD1, NSD3, SEMA4C, LAMTOR1, MARCHF1, MOCOS, ATG16L1, KIF26B, ANO1, WRAP53, CDCA8, MSTO1, CEP55, PRMT6, RCBTB1, NAT10, PACC1, DRAM1,
LGR4, CAMK2N1, SOX6, FERMT1, MFN1, RABL6, KDM4D, IPO9, PAG1, UBAP2, ZC4H2, MYDGF, METTL3, CTPS2, RPRM, RETN, ZC3HAV1, GPR137, SPHK2, DPYSL5, NMUR2, CHPT1, PDXP, UTP3, PCBP4,
PNPLA2, GOPC, LPAR5, CD248, PLXDC1, RALGAPB, SALL4, TMIGD3, BIRC6, SLC12A5, MTUS1, HACE1, WDR48, CIP2A, FANCM, NCOA5, HES4, RAP2C, ZNF410, CXCL16, OVOL2, IL21, SCPEP1, SENP2, TGIF2,
SRR, UBE2O, CLSTN2, LRRC4, TNMD, DCLRE1C, DEPTOR, TUT1, RAPH1, TRPM8, ASPSCR1, MAPKAP1, IRX1, MUL1, TIPE2, VTCN1, COLGALT1, SUV39H2, SLC25A22, ATAD5, DHDDS, WLS, PHC3, NRSN2, SEMA6D,
ZC3H12A, ASRGL1, RUBCNL, FBXO11, ULBP2, ULBP1, TNKS2, WNT5B, SLC38A1, NUF2, RASSF5, SOX7, FERMT3, ITCH, RASSF4, TMPRSS13, MAGT1, BRMS1L, SPZ1, KDM2B, MYO18B, CBX2, ORAI1, WNT3A, LMLN,
GADD45GIP1, STARD13, LINC00473, TBL1Y, PRMT9, SPOCD1, SHKBP1, MYOCD, TTYH2, MYL12B, EGLN3, CDCA5, LARP4, GLCCI1, HELQ, CYGB, TNFRSF13C, CTHRC1, PANX3, PRAP1, CPXM2, TMEM45B, H4C16, TPPP2, TIPE1,
LINC00628, NMS, OSR1, IL31RA, CD109, DBH-AS1, LINC00028, STK35, CFAP251, A2ML1, APCDD1, ILF3-DT, CILP2, CCDC80, CMTM8, PAQR3, DAB2IP, AMOT, FEZF1-AS1, CBLL2, FBXO39, UBXN2A, RASSF6, SGMS2, LINC00858,
ASXL1, PRSS55, NAIF1, RTKN2, FOXK1, SCUBE3, ZNRF2, ATP6V1C2, CTAG1A, IL27, ADGRF1, SBF2-AS1, FOXR1, HNF1A-AS1, FBXL19-AS1, LINC00324, METRNL, LAMA1, LINC00323, HOXA-AS2, SNHG15, SACK1H, SCARA5, SCAI, FFAR4,
TMEM119, LINC01139, STING1, H3P44, PWAR4, ZNF699, USP17L2, TBPL2, PEDS1, PEDS1-UBE2V1, IFITM5, USP17L9P, MIR100HG, GASAL1, LINC01194, MIRLET7B, MIRLET7D, MIRLET7I, MIR154, MIR16-2, MIR190A, MIR198, MIR24-1, MIR34B, MIR7-1,
MIR7-2, MIR7-3, MIR96, MIR99B, MIR151A, MIR302B, MIR323A, MIR326, MIR337, MIR339, MIR346, MIR372, MIR373, MIR196B, MIR379, MIR423, MIR425, BDNF-AS, DUXAP9, MIR4435-2HG, MIR31HG, MIR429, H4C15, MIR20B, MIR433,
MIR323B, MIR452, MIR489, MIR511, MIR492, MIR432, MIR496, MIR520B, MIR524, MIR519D, MIR520D, MIR501, MIR502, MIR505, MIR509-1, MIR487A, CERNA2, CRNDE, BCRP1, H3P16, LINC00273, NME1-NME2, MIR544A, MIR449B, MIR567,
MIR569, MIR570, MIR577, MIR582, MIR584, MIR586, MIR596, MIR599, MIR603, MIR610, MIR613, MIR624, MIR625, MIR627, MIR628, MIR630, MIR635, MIR641, MIR642A, MIR643, MIG7, MIR660, MIR661, SNHG4, SSX2B,
LINC00460, USP17L24, USP17L25, USP17L26, USP17L27, USP17L28, USP17L29, USP17L30, CDK11A, NBAT1, CCR2, MIR758, MIR454, MIR802, TSL, MIR876, MIR744, MIR873, MIR216B, MIR935, MIR940, MIR208B, MIR944, MIR889, MIR190B,
MIR939, TMPO-AS1, CD24, MIR1224, MIR1225, MFT2, CASC11, ADPGK-AS1, LOXL1-AS1, DNAJC3-DT, H3C9P, MIR1284, MIR1200, MIR1286, MIR1182, MIR1248, MIR1296, MIR1205, MIR1258, MIR1269A, MIR1270, MIR1294, MIR1228, MIR1271, MIR1253,
MIR1238, MIR1281, MIR1304, MIR1972-1, DLG2-AS1, MIR761, MIR449C, HOTTIP, MIR3200, MIR4262, MIR3928, LINC01133, ITGB2-AS1, LUCAT1, LINC00963, CBR3-AS1, PCAT6, THORLNC, TTN-AS1, CCAT1, RAB11B-AS1, LINC00968, TMX2-CTNND1, MIR4695, MIR499B,
MIR4443, MIR2682, H3P12, HIF1A-AS2, FALEC, LINC-ROR, FOXP4-AS1, PANDAR, NPTN-IT1, BLACAT1, CCAT2, B4GALT1-AS1, LNCNEF, GHET1, CSAG2, WWOX-AS1, HAGLROS, PACERR, MYOSLID, UPK3B, CERNA3, NKILA, CCEPR, LINC01705, LOC110351180,
BTG3-AS1, H3P47

Disease: Osteosarcoma of bone
UMLS: C0585442
